Organism: Sus scrofa
Source: Gene Ontology annotations
Aspect: molecular function
Evidence codes: IBA biological aspect of ancestor; IEA electronic annotation

Genes annotated directly (1):
- TH: enables, IEA; IBA

GO term: tyrosine 3-monooxygenase activity
Catalysis of the reaction: L-tyrosine + tetrahydrobiopterin + O2 = 3,4-dihydroxy-L-phenylalanine + 4-alpha-hydroxytetrahydrobiopterin + H2O.
Identifier: GO:0004511
Synonyms: tyrosine 3-hydroxylase activity; tyrosine hydroxylase activity
Parent terms: is a oxidoreductase activity, acting on paired donors, with incorporation or reduction of molecular oxygen, reduced pteridine as one donor, and incorporation of one atom of oxygen
